Organism: Mus musculus
Source: Mouse Genome Informatics, Mammalian Phenotype annotations of single-gene genotypes

Genes whose perturbation gives this phenotype (1):
- Cpap (centrosome assembly and centriole elongation protein): Cpap<tm1a(EUCOMM)Wtsi>/Cpap<tm1a(EUCOMM)Wtsi> PMID:23166506

Phenotype: decreased inner canthal distance
decreased distance between the inner corners (medial canthi) of the eyes where the eyelids meet
Identifier: MP:0030167
Synonyms: closely spaced inner corners of the eyes; decreased distance between the inner canthi; decreased distance between the medial canthi; decreased inner intercanthal distance; reduced intercanthal distance
Parent terms: is a abnormal canthus morphology
